Gene list: Wide nasal bridge (HP:0000431)
Species: Homo sapiens
Database: Enrichr library Human Phenotype Ontology
Set type: genes associated with a phenotype
Resource: http://www.human-phenotype-ontology.org/

Genes (217):
ABCA4, ABCC9, ACOX1, ACTB, ACY1, ADNP, AHI1, ALG3, ALX1, ALX3, ALX4, AMER1, ANKH, AP3B1, AP4B1, AP4E1, ARID1B, ARL2BP, ARL6, ARX, ASXL1, ATRX, B4GALT7, BEST1, BMP2,
BPNT2, CA4, CASK, CCBE1, CCDC22, CD96, CDHR1, CERKL, CFAP418, CHN1, CILK1, CLP1, CLRN1, CNGA1, CNGB1, COL27A1, COLEC11, CRB1, CREBBP, CRX, CTNND2, CTSD, DCHS1, DHCR7, DHDDS,
DIS3L2, EFNB1, ERCC1, ERCC2, ERCC5, ERCC6, ESCO2, EYS, FAM111A, FAM161A, FAT4, FBXO31, FGD1, FGF3, FGFR1, FLNA, FLNB, FOXL2, FRAS1, FREM1, FREM2, FSCN2, G6PC3, GABRD, GJA1,
GLI3, GLUL, GNE, GNPAT, GPC3, GPC6, GRIP1, GUCA1B, HBA1, HBA2, HSPG2, IDH3B, IDUA, IFT122, IGF1R, IMPDH1, IMPG2, IRX5, KCNAB2, KIF7, KIFBP, KIT, KIZ, KLHL7, KMT2D,
LIG4, LRAT, LRPPRC, LTBP4, MAFB, MAK, MAN1B1, MED12, MEGF8, MERTK, MID1, MITF, MYCN, MYH3, NECTIN1, NEK2, NEU1, NOTCH2, NR2E3, NRL, NSUN2, OFD1, PAX3, PCARE, PCNT,
PDE6A, PDE6B, PDE6G, PDHA1, PEX1, PEX19, PEX5, PGAP3, PIGL, PIGO, PIGV, PIK3R1, PITX2, POLR1C, POLR1D, PQBP1, PRCD, PRDM16, PROM1, PRPF3, PRPF31, PRPF4, PRPF6, PRPF8, PRPH2,
PTCH1, PTCH2, PUF60, RAB18, RAB3GAP1, RAB3GAP2, RAB40AL, RAD21, RAI1, RARB, RBM10, RBP3, RDH12, RGR, RHO, RLBP1, RMRP, ROM1, ROR2, RP1, RP2, RP9, RPE65, RPGR, SAG,
SC5D, SEC23A, SEMA4A, SEMA5A, SHANK3, SKI, SLC12A6, SLC35A2, SLC7A14, SNAI2, SNAP29, SNRNP200, SOST, SPATA7, SRCAP, SRD5A3, STRA6, STRADA, SUFU, TBC1D20, TBC1D24, TBX6, TCF4, TCOF1, TMEM70,
TNNI2, TNNT3, TOPORS, TP63, TPM2, TRAPPC9, TRIM37, TTC8, TUB, TULP1, UMPS, USH2A, WASHC5, WNT5A, WNT7A, ZEB2, ZNF513
